Organism: Homo sapiens
Source: miEAA, miRTarBase mature

microRNAs (3):
hsa-miR-24-3p, hsa-miR-760, hsa-miR-92a-3p

microRNA set: RHOT2
